Organism: Mus musculus
Source: Alliance of Genome Resources curated wild-type expression (part 2 of 3)
Aspect: anatomical structure
Further genes annotated only to more specific terms: 1912

Genes expressed here, continued:
- Dll1 (delta like canonical Notch ligand 1): (TS21, RNA in situ) PMID:30201687; (TS23, RNA in situ) PMID:21267068; 3 more
- Eps15: (TS23, RNA in situ) PMID:21267068
- Lbhd2: (TS19, RNA in situ) PMID:20436479
- Dscc1: (TS23, RNA in situ) PMID:21267068
- Foxn2: (TS23, RNA in situ) PMID:21267068
- Igdcc4 (immunoglobulin superfamily, DCC subclass, member 4): (TS23, RNA in situ) PMID:21267068
- Notch1: (TS22, immunohistochemistry) PMID:12629177; (TS23, RNA in situ) PMID:7918097; 2 more
- Mthfd1 (methylenetetrahydrofolate dehydrogenase (NADP+ dependent), methenyltetrahydrofolate cyclohydrolase, formyltetrahydrofolate synthase): (TS23, RNA in situ) PMID:21267068
- Ckap5: (TS23, RNA in situ) PMID:21267068
- Ip6k1 (inositol hexaphosphate kinase 1): (TS22, RNA in situ) PMID:21122108
- S100a16: (TS23, RNA in situ) PMID:21267068
- Rcc2: (TS23, RNA in situ) PMID:21267068
- Ctnnb1: (TS19, RNA in situ) PMID:20436479; (TS21, immunohistochemistry) PMID:12203721; 2 more
- Sfrp2: (TS19, RNA in situ) PMID:20436479
- H1f6: (TS23, RNA in situ) PMID:21267068
- Sema5a: (TS19, RNA in situ) PMID:20436479; (TS23, RNA in situ) PMID:9464278; 3 more
- Edar: (TS23, RNA in situ) PMID:21267068
- Btg2: (TS23, RNA in situ) PMID:21267068
- Ide: (TS23, RNA in situ) PMID:21267068
- Hgf: (TS25, RNA in situ) PMID:8408200
- Syncrip: (TS23, RNA in situ) PMID:21267068
- Il12rb2: (TS23, RNA in situ) PMID:21267068
- Dclk1: (TS18, immunohistochemistry) PMID:17313568; (TS16, immunohistochemistry) PMID:17313568; 4 more
- Psma1: (TS23, RNA in situ) PMID:21267068
- Bbx: (TS23, RNA in situ) PMID:21267068
- Gtf2h5: (TS23, RNA in situ) PMID:21267068
- Cadps: (TS23, RNA in situ) PMID:21267068
- Axin1: (TS19, RNA in situ) PMID:20436479
- Pask: (TS23, RNA in situ) PMID:21267068
- Prim2: (TS23, RNA in situ) PMID:21267068
- Phf5a: (TS23, RNA in situ) PMID:21267068
- Aldh6a1: (TS23, RNA in situ) PMID:21267068
- Rasa3: (TS23, RNA in situ) PMID:21267068
- Cbfa2t2: (TS23, RNA in situ) PMID:21267068
- Igsf8: (TS23, RNA in situ) PMID:12595239; (TS23, RNA in situ) PMID:21267068; 2 more
- H1f1: (TS22, RNA in situ) PMID:21122108
- Specc1: (TS23, RNA in situ) PMID:21267068
- Slc1a5: (TS23, RNA in situ) PMID:21267068
- Hdgf: (TS23, RNA in situ) PMID:21267068
- Hsd17b4: (TS23, RNA in situ) PMID:21267068
- Mir291b: (TS23, RNA in situ) PMID:21267068
- Mybpc1: (TS23, RNA in situ) PMID:21267068
- Mt1: (TS23, RNA in situ) PMID:21267068
- Rfc3: (TS23, RNA in situ) PMID:21267068
- Isg20l2: (TS23, RNA in situ) PMID:21267068
- Fgf7: (TS22, RNA in situ) PMID:8186145; (TS22, RNA in situ) PMID:16123981
- Foxa3: (TS22, RNA in situ) PMID:21122108
- Pard3: (TS21, immunohistochemistry) PMID:12203721; (TS21, immunohistochemistry) PMID:12515806; 1 more
- Eif2s1: (TS23, RNA in situ) PMID:21267068
- Fn1 (fibronectin 1): (TS23, RNA in situ) PMID:21267068
- 1700009N14Rik: (TS23, RNA in situ) PMID:21267068
- Zscan26: (TS23, RNA in situ) PMID:21267068
- Cdca3: (TS23, RNA in situ) PMID:21267068
- Dhcr24: (TS23, RNA in situ) PMID:21267068
- Pter: (TS23, RNA in situ) PMID:21267068
- Utp4: (TS23, RNA in situ) PMID:21267068
- Dis3: (TS23, RNA in situ) PMID:21267068
- Arx: (TS20, RNA in situ) PMID:15682394; (TS24, RNA in situ) PMID:15682394; 6 more
- Fbxo48: (TS23, RNA in situ) PMID:21267068
- Tmem151a: (TS19, RNA in situ) PMID:20436479
- Shroom3: (TS23, RNA in situ) PMID:21267068
- Vax1: (TS19, RNA in situ) PMID:20436479; (TS20, RNA in situ) PMID:11050125
- Ephb2: (TS19, RNA in situ) PMID:20436479
- Pnn: (TS22, RNA in situ) PMID:21122108; (TS21, RNA in situ) PMID:21122108; 1 more
- Zfp36l1: (TS23, RNA in situ) PMID:21267068
- Rad1: (TS23, RNA in situ) PMID:21267068
- Slco1a1: (TS23, RNA in situ) PMID:21267068
- Tbx2: (TS19, RNA in situ) PMID:20436479
- Th: (TS23, RNA in situ) PMID:21267068
- Tmcc3: (TS19, RNA in situ) PMID:20436479
- Cpap: (TS23, RNA in situ) PMID:21267068
- Spry2: (TS19, RNA in situ) PMID:20436479
- Srgap3: (TS19, RNA in situ) PMID:19137586
- Iqcb1: (TS23, RNA in situ) PMID:21267068
- Dctpp1: (TS23, RNA in situ) PMID:21267068
- Hsd3b8: (TS23, RNA in situ) PMID:21267068
- Casp3: (TS22, immunohistochemistry) PMID:19007770
- Fgf8: (TS23, RNA in situ) PMID:21267068
- Shmt1: (TS23, RNA in situ) PMID:21267068
- H2az2: (TS23, RNA in situ) PMID:21267068
- Jun: (TS23, RNA in situ) PMID:21267068
- Epha5: (TS19, RNA in situ) PMID:20436479
- B3gnt5: (TS22, RNA in situ) PMID:11384981; (TS18, RNA in situ) PMID:11384981; 1 more
- Eldr: (TS22, knock-in reporter) PMID:26034286
- Trps1: (TS23, RNA in situ) PMID:21267068
- Stk33: (TS23, RNA in situ) PMID:21267068
- Lhx5: (TS19, RNA in situ) PMID:20436479; (TS20, RNA in situ) PMID:20589911; 1 more
- Ifrd1: (TS23, RNA in situ) PMID:21267068
- Sdf2l1: (TS23, RNA in situ) PMID:21267068
- Dscam: (TS19, RNA in situ) PMID:12051741
- Fam167a: (TS23, RNA in situ) PMID:21267068
- Bmp4: (TS19, RNA in situ) PMID:20436479
- Mir712: (TS19, RNA in situ) PMID:30578296
- Mrps30: (TS23, RNA in situ) PMID:21267068
- Btf3: (TS23, RNA in situ) PMID:21267068
- Vps37b: (TS23, RNA in situ) PMID:21267068
- Trmt6: (TS23, RNA in situ) PMID:21267068
- Dlx1: (TS20, RNA in situ) PMID:11050125; (TS19, RNA in situ) PMID:20436479; 2 more
- Plxna3 (plexin A3): (TS19, RNA in situ) PMID:20436479
- Acp1: (TS23, RNA in situ) PMID:21267068
- Mir9-2hg: (TS19, RNA in situ) PMID:20436479; (TS23, RNA in situ) PMID:21267068; 1 more
- Ackr3 (atypical chemokine receptor 3): (TS23, RNA in situ) PMID:21267068
- Rheb: (TS23, RNA in situ) PMID:21267068
- Hus1: (TS23, RNA in situ) PMID:21267068
- Paqr6: (TS23, RNA in situ) PMID:21267068
- Kat6a: (TS22, RNA in situ) PMID:21122108
- Msx2: (TS19, RNA in situ) PMID:20436479
- Glis3: (TS23, RNA in situ) PMID:21267068
- St6galnac5: (TS23, RNA in situ) PMID:21267068
- Notch2: (TS23, RNA in situ) PMID:7918097; (TS23, RNA in situ) PMID:21267068
- Pxdn: (TS17, RNA in situ) PMID:18848646
- Hspg2: (TS24, immunohistochemistry) PMID:8951060
- Lhx1: (TS19, RNA in situ) PMID:20436479
- Aspm: (TS23, RNA in situ) PMID:16798874; (TS25, RNA in situ) PMID:16798874; 3 more
- Fgfrl1: (TS23, RNA in situ) PMID:21267068
- Aunip: (TS23, RNA in situ) PMID:21267068
- Irs4: (TS19, RNA in situ) PMID:20436479
- Neurog1: (TS20, immunohistochemistry) PMID:30201687; (TS23, immunohistochemistry) PMID:30201687; 9 more
- Pard3b: (TS23, RNA in situ) PMID:21267068
- Pde3a: (TS23, RNA in situ) PMID:21267068
- Rilpl1: (TS23, RNA in situ) PMID:21267068
- Boc: (TS23, RNA in situ) PMID:21267068
- Ntrk2: (TS20, RNA in situ) PMID:18760367
- Ppp4c: (TS23, RNA in situ) PMID:21267068
- Dct: (TS23, RNA in situ) PMID:21267068
- Trip6: (TS19, RNA in situ) PMID:20436479
- Gca: (TS23, RNA in situ) PMID:21267068
- H1f5: (TS23, RNA in situ) PMID:21267068
- Plxnb1: (TS21, RNA in situ) PMID:14534257
- Pank1: (TS23, RNA in situ) PMID:21267068
- Foxj3: (TS22, RNA in situ) PMID:21122108
- Ezr: (TS23, RNA in situ) PMID:21267068
- Dkk3: (TS20, RNA in situ) PMID:10495270; (TS23, RNA in situ) PMID:15527894; 2 more
- Eif1b (eukaryotic translation initiation factor 1B): (TS23, RNA in situ) PMID:21267068
- Ccnf: (TS23, RNA in situ) PMID:21267068
- Syt13: (TS23, RNA in situ) PMID:21267068
- Nop2: (TS23, RNA in situ) PMID:21267068
- Acaca: (TS23, RNA in situ) PMID:21267068
- P3h2: (TS23, RNA in situ) PMID:21267068
- Lmcd1: (TS23, RNA in situ) PMID:21267068
- Dnajc9 (DnaJ heat shock protein family (Hsp40) member C9): (TS23, RNA in situ) PMID:21267068
- Pdgfa: (TS19, immunohistochemistry) PMID:1324805
- H1f3: (TS23, RNA in situ) PMID:21267068
- Daam2: (TS23, RNA in situ) PMID:21267068
- Tnk2: (TS17, RNA in situ) PMID:16750431
- Rbbp7: (TS23, RNA in situ) PMID:21267068
- Gad1: (TS19, RNA in situ) PMID:20436479
- Eln: (TS23, RNA in situ) PMID:21267068
- Nbl1: (TS23, RNA in situ) PMID:21267068
- Sparc: (TS26, immunohistochemistry) PMID:35253855; (TS25, immunohistochemistry) PMID:35253855; 4 more
- Nkx2-3: (TS22, RNA in situ) PMID:21122108
- Epha8: (TS19, RNA in situ) PMID:20436479
- Tesk2: (TS23, RNA in situ) PMID:21267068
- Slc35g2 (solute carrier family 35, member G2): (TS23, RNA in situ) PMID:21267068
- Anks1: (TS23, RNA in situ) PMID:21267068
- Taf6: (TS23, RNA in situ) PMID:21267068
- Iars1: (TS23, RNA in situ) PMID:21267068
- Tcf3 (transcription factor 3): (TS19, RNA in situ) PMID:12200424; (TS20, immunohistochemistry) PMID:32122989
- Efnb1: (TS17, immunohistochemistry) PMID:11306625; (TS23, RNA in situ) PMID:21267068; 5 more
- Lmx1a: (TS22, immunohistochemistry) PMID:23863479; (TS25, immunohistochemistry) PMID:23863479; 3 more
- Cpne5: (TS21, RNA in situ) PMID:18614158
- Dbx1 (developing brain homeobox 1): (TS19, RNA in situ) PMID:20436479
- Mrps27: (TS23, RNA in situ) PMID:21267068
- Fxn: (TS20, RNA in situ) PMID:9241270; (TS22, RNA in situ) PMID:9241270
- Hmgb2: (TS23, RNA in situ) PMID:21267068; (TS19, RNA in situ) PMID:20436479; 1 more
- Acot1: (TS23, RNA in situ) PMID:21267068
- Fezf2: (TS21, RNA in situ) PMID:30201687; (TS19, RNA in situ) PMID:20436479; 2 more
- Rnaseh2c (ribonuclease H2, subunit C): (TS21, immunohistochemistry) PMID:22579044
- Slc6a11 (solute carrier family 6 (neurotransmitter transporter, GABA), member 11): (TS23, RNA in situ) PMID:21267068
- Dtx2: (TS23, RNA in situ) PMID:21267068
- Ccnd2: (TS19, RNA in situ) PMID:20436479
- Mmp24: (TS23, immunohistochemistry) PMID:11714638
- Fzd3: (TS25, RT-PCR) PMID:28746879; (TS22, RT-PCR) PMID:28746879; 2 more
- Islr2: (TS19, RNA in situ) PMID:20436479
- Mt3: (TS23, RNA in situ) PMID:21267068
- Sez6: (TS19, RNA in situ) PMID:20436479
- 2810459M11Rik: (TS23, RNA in situ) PMID:21267068
- Snw1: (TS23, RNA in situ) PMID:21267068
- Alcam: (TS23, RNA in situ) PMID:21267068
- Exo1: (TS23, RNA in situ) PMID:21267068
- Rbpms2: (TS19, RNA in situ) PMID:20436479
- Gpr50: (TS19, RNA in situ) PMID:20436479
- Dbf4: (TS23, RNA in situ) PMID:21267068
- Nup37 (nucleoporin 37): (TS23, RNA in situ) PMID:21267068
- Nog: (TS19, RNA in situ) PMID:38056728
- Gabrd: (TS23, RNA in situ) PMID:21267068
- Slc14a2: (TS23, RNA in situ) PMID:21267068
- Mfng: (TS23, RNA in situ) PMID:21267068; (TS19, RNA in situ) PMID:20436479
- Pax6: (TS22, RNA in situ) PMID:10342446; (TS23, RNA in situ) PMID:1687460; 13 more
- Capn7 (calpain 7): (TS19, RNA in situ) PMID:20436479
- Polr2b: (TS23, RNA in situ) PMID:21267068
- Sh3pxd2a: (TS23, RNA in situ) PMID:21267068
- Id3: (TS20, RNA in situ) PMID:7547505; (TS22, RNA in situ) PMID:8989524; 1 more
- Prr15: (TS23, RNA in situ) PMID:21267068
- Thap11: (TS23, RNA in situ) PMID:21267068
- Lrp4: (TS23, RNA in situ) PMID:21267068
- Fbxo32 (F-box protein 32): (TS23, RNA in situ) PMID:21267068
- Cntfr: (TS19, RNA in situ) PMID:20436479; (TS22, immunohistochemistry) PMID:12629177
- Slc14a1: (TS23, RNA in situ) PMID:21267068
- Lsamp: (TS19, RNA in situ) PMID:20436479
- Xrcc6: (TS23, RNA in situ) PMID:21267068
- Smad3: (TS23, RNA in situ) PMID:21267068
- Elmo2: (TS25, RNA in situ) PMID:31521773
- Foxm1: (TS22, RNA in situ) PMID:21194568
- Gcsh: (TS23, RNA in situ) PMID:21267068
- Aurka: (TS23, RNA in situ) PMID:21267068
- Neurod4: (TS23, RNA in situ) PMID:21267068
- Slco1c1: (TS23, RNA in situ) PMID:21267068
- Gba1 (glucosylceramidase beta 1): (TS16, RNA in situ) PMID:11749048
- Prex2: (TS23, RNA in situ) PMID:21267068
- Nherf1: (TS23, RNA in situ) PMID:21267068
- Dvl3: (TS25, RNA in situ) PMID:16487141
- Dio3: (TS23, RNA in situ) PMID:21267068
- Ascl1: (TS20, immunohistochemistry) PMID:12351726; (TS19, RNA in situ) PMID:19618476; 4 more
- Pcdh18 (protocadherin 18): (TS21, RNA in situ) PMID:11716507
- Chst3: (TS21, RNA in situ) PMID:18079434
- Mdc1: (TS23, RNA in situ) PMID:21267068
- Lepr: (TS24, RNA in situ) PMID:10854577; (TS22, RNA in situ) PMID:10854577; 2 more
- Atl3: (TS23, RNA in situ) PMID:21267068
- Arfgef2: (TS25, RNA in situ) PMID:16320251
- Adhfe1: (TS23, RNA in situ) PMID:21267068
- Foxj1: (TS25, RT-PCR) PMID:28746879; (TS22, RT-PCR) PMID:28746879
- Otp: (TS19, RNA in situ) PMID:20436479
- Rufy3: (TS19, RNA in situ) PMID:20436479
- Dlk1: (TS19, RNA in situ) PMID:20436479
- Kif1b: (TS23, RNA in situ) PMID:21267068
- Gnl3: (TS23, RNA in situ) PMID:21267068
- Nrg1: (TS26, RNA in situ) PMID:9342050; (TS20, RNA in situ) PMID:9342050; 4 more
- Ncaph: (TS23, RNA in situ) PMID:21267068
- Psma3: (TS23, RNA in situ) PMID:21267068
- Sfrp1: (TS19, RNA in situ) PMID:11731256
- Gng12: (TS23, RNA in situ) PMID:21267068
- Pgpep1: (TS23, RNA in situ) PMID:21267068
- Alyref: (TS22, RNA in situ) PMID:21122108
- Spire2: (TS19, RNA in situ) PMID:20723621
- Msi2: (TS20, immunohistochemistry) PMID:11588182; (TS22, immunohistochemistry) PMID:11588182
- Klhl5: (TS23, RNA in situ) PMID:21267068
- Nap1l5 (nucleosome assembly protein 1-like 5): (TS19, RNA in situ) PMID:20436479
- Gstm1 (glutathione S-transferase, mu 1): (TS23, RNA in situ) PMID:21267068
- Pld2 (phospholipase D2): (TS23, RNA in situ) PMID:21267068
- Ccnb2 (cyclin B2): (TS23, RNA in situ) PMID:21267068
- Fam180a: (TS23, RNA in situ) PMID:21267068
- Mib1: (TS23, RNA in situ) PMID:21267068
- Smoc1: (TS23, RNA in situ) PMID:21267068
- Brip1: (TS23, RNA in situ) PMID:21267068
- Ppargc1a (peroxisome proliferative activated receptor, gamma, coactivator 1 alpha): (TS23, RNA in situ) PMID:21267068
- Magel2: (TS19, RNA in situ) PMID:20436479
- Tmem70: (TS23, RNA in situ) PMID:21267068
- Fiz1: (TS23, RNA in situ) PMID:21267068
- Firre: (TS23, RNA in situ) PMID:21267068
- Asrgl1: (TS23, RNA in situ) PMID:21267068
- Supt16: (TS23, RNA in situ) PMID:21267068
- Gadd45g: (TS23, RNA in situ) PMID:21267068
- Tgif1: (TS23, RNA in situ) PMID:21267068
- Ticrr: (TS23, RNA in situ) PMID:21267068
- Rad54l: (TS23, RNA in situ) PMID:21267068
- Gfra1: (TS19, RNA in situ) PMID:20436479
- Sox11: (TS17, RNA in situ) PMID:23483698; (TS19, RNA in situ) PMID:20436479
- Fbxo5: (TS23, RNA in situ) PMID:21267068
- Nudc: (TS21, immunohistochemistry) PMID:11734602
- Csf1r: (TS20, RNA in situ) PMID:10381505
- Diaph3: (TS23, RNA in situ) PMID:21267068
- Prdx6: (TS23, RNA in situ) PMID:21267068
- Ikzf5: (TS23, RNA in situ) PMID:21267068
- Sim1 (single-minded family bHLH transcription factor 1): (TS19, RNA in situ) PMID:20436479
- Anln: (TS23, RNA in situ) PMID:21267068
- Iqgap2: (TS23, RNA in situ) PMID:21267068
- Cep68: (TS23, RNA in situ) PMID:21267068
- Crebzf: (TS23, RNA in situ) PMID:21267068
- Igsf1: (TS19, RNA in situ) PMID:20436479
- Fzd8: (TS20, RNA in situ) PMID:17582687
- Grb10: (TS23, RNA in situ) PMID:21267068
- Emc8: (TS23, RNA in situ) PMID:21267068
- Ypel4: (TS19, RNA in situ) PMID:20436479
- Mcm3: (TS23, RNA in situ) PMID:21267068
- Schip1 (schwannomin interacting protein 1): (TS23, RNA in situ) PMID:21267068
- Pdia4: (TS23, RNA in situ) PMID:21267068
- Fam13c: (TS23, RNA in situ) PMID:21267068
- Crym: (TS19, RNA in situ) PMID:20436479
- Fzd2: (TS22, RNA in situ) PMID:17953485
- Rad51: (TS23, RNA in situ) PMID:21267068
- Insig1: (TS23, RNA in situ) PMID:21267068
- Emx2: (TS19, RNA in situ) PMID:20436479; (TS19, RNA in situ) PMID:20667915; 1 more
- Acvr1: (TS19, RNA in situ) PMID:20436479
- Lhx6: (TS19, RNA in situ) PMID:20436479
- Igf2bp1: (TS19, RNA in situ) PMID:20436479
- Socs4: (TS23, RNA in situ) PMID:21267068
- Tipin: (TS23, RNA in situ) PMID:21267068
- Isl1: (TS19, RNA in situ) PMID:20436479
- Lrrn1: (TS23, RNA in situ) PMID:21267068
- Lrp2: (TS23, RNA in situ) PMID:21267068
- Mybbp1a: (TS23, RNA in situ) PMID:21267068
- Recql4 (RecQ protein-like 4): (TS23, RNA in situ) PMID:21267068
- Pimreg (PICALM interacting mitotic regulator): (TS23, RNA in situ) PMID:21267068
- Pcdh19: (TS17, immunohistochemistry) PMID:27378146
- Dcx: (TS19, RNA in situ) PMID:20436479; (TS17, immunohistochemistry) PMID:18366138
- Tra2b: (TS19, immunohistochemistry) PMID:23818142
- Gm382: (TS23, RNA in situ) PMID:21267068
- Adcyap1: (TS19, RNA in situ) PMID:20436479
- Lipg: (TS23, RNA in situ) PMID:21267068
- Myorg: (TS23, RNA in situ) PMID:21267068
- Nhs: (TS22, immunohistochemistry) PMID:19447104
- Acadl: (TS23, RNA in situ) PMID:21267068
- Wnt4: (TS19, RNA in situ) PMID:18364260
- Pabpc6: (TS23, RNA in situ) PMID:21267068
- Gpc1: (TS21, immunohistochemistry) PMID:9438425; (TS23, RNA in situ) PMID:21267068
- Myb: (TS23, RNA in situ) PMID:21267068
- Tcf7l2: (TS23, RNA in situ) PMID:21267068
- Rbm15: (TS21, RNA in situ) PMID:16033648
- Vnn1 (vanin 1): (TS23, RNA in situ) PMID:21267068
- Lhx2 (LIM homeobox protein 2): (TS19, RNA in situ) PMID:20436479; (TS22, RNA in situ) PMID:9247261; 1 more
- Dipk1c: (TS23, RNA in situ) PMID:21267068
- Enkd1: (TS23, RNA in situ) PMID:21267068
- Asf1b: (TS23, RNA in situ) PMID:21267068
- Prc1: (TS23, RNA in situ) PMID:10727870; (TS21, RNA in situ) PMID:10727870
- Dek: (TS22, RNA in situ) PMID:21194568
- Kcna2: (TS19, RNA in situ) PMID:20436479
- Nuak2: (TS23, RNA in situ) PMID:21267068
- Rax: (TS19, RNA in situ) PMID:20436479
- Phactr2: (TS23, RNA in situ) PMID:21267068
- Slit2: (TS25, RNA in situ) PMID:10433822; (TS25, RNA in situ) PMID:11306627; 2 more
- Pomc: (TS19, RNA in situ) PMID:20436479
- Tfb2m: (TS23, RNA in situ) PMID:21267068
- Wnt9a: (TS19, RNA in situ) PMID:20436479
- Lhx9: (TS19, RNA in situ) PMID:20436479
- Mageh1 (MAGE family member H1): (TS19, RNA in situ) PMID:20436479
- Sdr42e1: (TS23, RNA in situ) PMID:21267068
- Srf: (TS19, RNA in situ) PMID:20436479
- Neurog3: (TS23, RNA in situ) PMID:21267068
- Rai14: (TS23, RNA in situ) PMID:21267068
- Slc44a1: (TS23, RNA in situ) PMID:21267068
- Slc1a3 (solute carrier family 1 (glial high affinity glutamate transporter), member 3): (TS23, RNA in situ) PMID:8601800; (TS23, RNA in situ) PMID:21267068; 3 more
- Ptpru: (TS19, RNA in situ) PMID:20436479
- Aagab: (TS23, RNA in situ) PMID:21267068
- Psmd13: (TS23, RNA in situ) PMID:21267068
- Slc25a39: (TS23, RNA in situ) PMID:21267068
- Zfp445: (TS19, RNA in situ) PMID:20436479
- Lhx1os: (TS19, RNA in situ) PMID:20436479
- Nrn1: (TS23, RNA in situ) PMID:21267068
- Tspan18: (TS23, RNA in situ) PMID:21267068
- Nipsnap2: (TS23, RNA in situ) PMID:21267068
- Fhod3: (TS23, RNA in situ) PMID:21267068
- Epha3: (TS23, RNA in situ) PMID:21267068; (TS19, RNA in situ) PMID:20436479
- Ppt1: (TS23, RNA in situ) PMID:21267068
- Pdcd4: (TS23, RNA in situ) PMID:21267068
- Slc1a2: (TS26, RNA in situ) PMID:8601800
- Gpsm2: (TS23, RNA in situ) PMID:12571286
- Fam110d: (TS23, RNA in situ) PMID:21267068
- Fzd9 (frizzled class receptor 9): (TS23, RNA in situ) PMID:21267068
- Nrm: (TS23, RNA in situ) PMID:21267068
- Abca1: (TS23, RNA in situ) PMID:21267068
- Nectin2: (TS21, immunohistochemistry) PMID:12515806
- Spdl1: (TS23, RNA in situ) PMID:21267068
- Ankrd6: (TS23, RNA in situ) PMID:12203740
- Lap3: (TS23, RNA in situ) PMID:21267068
- Nefl: (TS19, RNA in situ) PMID:20436479
- Mrpl38: (TS23, RNA in situ) PMID:21267068
- Gsc: (TS19, RNA in situ) PMID:20436479
- Chst11: (TS21, RNA in situ) PMID:18079434
- Tnfrsf19: (TS21, RNA in situ) PMID:12763585; (TS19, RNA in situ) PMID:12763585
- Slc2a1: (TS23, RNA in situ) PMID:21267068
- Tubb3: (TS17, immunohistochemistry) PMID:18366138; (TS24, immunohistochemistry) PMID:21256837; 1 more
- Pafah1b3: (TS22, RNA in situ) PMID:22522921
- Insm1: (TS19, RNA in situ) PMID:20436479; (TS23, RNA in situ) PMID:21267068
- Incenp: (TS23, RNA in situ) PMID:21267068
- 2510009E07Rik: (TS23, RNA in situ) PMID:21267068
- Gstm5: (TS23, RNA in situ) PMID:21267068
- Dmbx1: (TS19, RNA in situ) PMID:20436479
- Cdc20: (TS23, RNA in situ) PMID:21267068
- Pou3f3: (TS23, RNA in situ) PMID:21267068
- Fabp7: (TS17, immunohistochemistry) PMID:18366138; (TS23, RNA in situ) PMID:21267068; 6 more
- Ncapg: (TS23, RNA in situ) PMID:21267068
- Ppp4r3a: (TS19, immunohistochemistry) PMID:24209749
- Pea15a: (TS23, RNA in situ) PMID:21267068
- Pif1: (TS23, RNA in situ) PMID:21267068
- Rnf152 (ring finger protein 152): (TS19, RNA in situ) PMID:20436479
- Alyref2: (TS22, RNA in situ) PMID:21122108
- Tle6: (TS22, immunohistochemistry) PMID:16314515; (TS22, RNA in situ) PMID:16314515
- Cntrl: (TS23, RNA in situ) PMID:21267068
- Lig1: (TS23, RNA in situ) PMID:21267068
- Lrrc4: (TS17, RNA in situ) PMID:18848646
- Jmjd1c: (TS23, RNA in situ) PMID:21267068
- Rps27l: (TS23, RNA in situ) PMID:21267068
- Zcchc12: (TS23, RNA in situ) PMID:21267068
- Slitrk2: (TS23, RNA in situ) PMID:21267068
- Mdk: (TS23, RNA in situ) PMID:21267068
- Mir9-1 (microRNA 9-1): (TS20, RNA in situ) PMID:23134481
- Psmg1: (TS23, RNA in situ) PMID:21267068
- Fam199x: (TS23, RNA in situ) PMID:21267068
- Cd9: (TS23, RNA in situ) PMID:21267068
- Rab11fip2: (TS23, RNA in situ) PMID:21267068
- Gli2: (TS23, RNA in situ) PMID:21267068; (TS20, RNA in situ) PMID:8150204
- Ddi1: (TS24, RNA in situ) PMID:29788202
- Egfr: (TS23, RNA in situ) PMID:21267068
- Spice1: (TS23, RNA in situ) PMID:21267068
- Sox3: (TS23, RNA in situ) PMID:21267068; (TS22, immunohistochemistry) PMID:23665444; 1 more

Structure: telencephalon ventricular layer
Identifier: EMAPA:16913
Parent terms: is a forebrain ventricular layer; is a future forebrain ventricular layer; part of telencephalon lateral wall; part of telencephalon
Child terms with annotated genes: cerebral cortex ventricular layer (2597); olfactory cortex ventricular layer (378); temporal lobe ventricular layer (2); hippocampus ventricular layer (30)
